Organism: Homo sapiens
Source: Enrichr library Metabolomics Workbench Metabolites 2022
Set type: enzymes and proteins linked to a metabolite
Resource: https://www.metabolomicsworkbench.org/

Genes (18):
- UGT1A1 (UDP glucuronosyltransferase family 1 member A1)
- UGT2B7 (UDP glucuronosyltransferase family 2 member B7)
- UGT1A4 (UDP glucuronosyltransferase family 1 member A4)
- UGT2A1 (UDP glucuronosyltransferase family 2 member A1 complex locus)
- UGT2B28 (UDP glucuronosyltransferase family 2 member B28)
- UGT1A7 (UDP glucuronosyltransferase family 1 member A7)
- UGT2B10 (UDP glucuronosyltransferase family 2 member B10)
- UGT1A3 (UDP glucuronosyltransferase family 1 member A3)
- UGT2B11 (UDP glucuronosyltransferase family 2 member B11)
- UGT1A8 (UDP glucuronosyltransferase family 1 member A8)
- UGT2A2 (UDP glucuronosyltransferase family 2 member A2)
- UGT1A5 (UDP glucuronosyltransferase family 1 member A5)
- UGT2B15 (UDP glucuronosyltransferase family 2 member B15)
- UGT1A6 (UDP glucuronosyltransferase family 1 member A6)
- UGT2B17 (UDP glucuronosyltransferase family 2 member B17)
- UGT2B4 (UDP glucuronosyltransferase family 2 member B4)
- UGT1A10 (UDP glucuronosyltransferase family 1 member A10)
- UGT1A9 (UDP glucuronosyltransferase family 1 member A9)

Gene list: Androsterone
